# VATER Association

Organism: Homo sapiens
Source: Enrichr library DisGeNET
Set type: genes associated with a disease
Resource: https://www.disgenet.org

Genes (11):
- CPLANE2 (ciliogenesis and planar polarity effector complex subunit 2)
- DYNC2H1 (dynein cytoplasmic 2 heavy chain 1)
- FN1 (fibronectin 1)
- FOXF1 (forkhead box F1)
- HOXD13 (homeobox D13)
- IFT172 (intraflagellar transport 172)
- PCSK5 (proprotein convertase subtilisin/kexin type 5)
- QSOX1 (quiescin sulfhydryl oxidase 1)
- SHH (sonic hedgehog signaling molecule)
- SMOC1 (SPARC related modular calcium binding 1)
- TBC1D32 (TBC1 domain family member 32)
